# ASK1

Organism: Homo sapiens
Source: Harmonizome dataset Kinase Library Serine Threonine Kinome Atlas
Set type: kinase
Association: substrate-kinase associations from high-thorughput phosphoproteomics data
Measurement: protein phosphorylation by PSPA

mitogen-activated protein kinase kinase kinase 5. Mitogen-activated protein kinase (MAPK) signaling cascades include MAPK or extracellular signal-regulated kinase (ERK), MAPK kinase (MKK or MEK), and MAPK kinase kinase (MAPKKK or MEKK). MAPKK kinase/MEKK phosphorylates and activates its downstream protein kinase, MAPK kinase/MEK, which in turn activates MAPK. The kinases of these signaling cascades are highly conserved, and homologs exist in yeast, Drosophila, and mammalian cells. MAPKKK5 contains 1,374 amino acids with all 11 kinase subdomains. Northern blot analysis shows that MAPKKK5 transcript is abundantly expressed in human heart and pancreas. The MAPKKK5 protein phosphorylates and activates MKK4 (aliases SERK1, MAPKK4) in vitro, and activates c-Jun N-terminal kinase (JNK)/stress-activated protein kinase (SAPK) during transient expression in COS and 293 cells; MAPKKK5 does not activate MAPK/ERK. [provided by RefSeq, Jul 2008] (NCBI Entrez Gene Database, 4217)

Genes (100):
STK38, RAB10, DCBLD1, CYP2E1, N4BP1, ACTG1, EGFR, OBI1, NFE2L2, BCAR1, KHDRBS1, TNK2, MAP7D3, REPS1, TERF1, CDK16, CDK17, MKI67, SENP3, HAUS8, RAF1, TTN, PRKAB1, LRCH1, PHRF1,
BAX, SLC12A1, SLC12A2, FOXK1, ZNF687, FRMD4B, HSP90AA1, APLP2, CTDSPL2, DIP2B, PARVB, SLAMF6, RANBP2, CDK3, ERBB2, ERBB4, FRAS1, PTPRJ, TUBA3E, TUBA3D, UNG, ERBIN, ACTA1, CDK2, GIPC1,
ADAM10, SLC31A1, INF2, SFRP4, PHLPP1, PRAG1, DIAPH3, TMEM209, STK38L, CNOT12, ACTC1, MOB1B, MOB1A, JARID2, ADCY2, RASA1, ABLIM1, TPD52L2, TUBA1C, TUBA1B, TUBA1A, CYTH2, H1-2, YBX3, FLNA,
APP, CD84, MYG1, TJAP1, CCNY, BRAF, PRC1, PPIP5K1, CD36, CSNK2B, MAP3K9, H3-4, CTNND1, ACTB, H3-3B, AURKB, AURKC, HSF4, PIP4K2A, H3C7, POTEJ, POTEI, POTEF, POTEE, CCNYL1
